Disease: hereditary diffuse gastric cancer
Species: Mus musculus
Database: Alliance of Genome Resources disease annotations
Description: A diffuse gastric cancer that is characterized by characterized by the development of diffuse (signet ring cell) gastric cancer at a young age, associated with germline heterozygous mutations of CDH1, MAP3K6 and CTNNA1 genes.
Identifier: DOID:0080764
Synonyms: CDH1-RELATED DIFFUSE GASTRIC AND LOBULAR BREAST CANCER SYNDROME; DGLBC; DIFFUSE GASTRIC AND LOBULAR BREAST CANCER SYNDROME; familial diffuse gastric cancer; GASTRIC CANCER, FAMILIAL DIFFUSE BREAST CANCER, LOBULAR; HDGC
Parent terms: is a autosomal dominant disease; is a diffuse gastric cancer
Evidence codes: IEA electronic annotation

Associated genes (1):
- Cdh1 (cadherin 1): implicated via orthology, IEA based on CDH1 (Hsa)
